Zinc finger, B-box
Homo sapiens, Harmonizome dataset InterPro Predicted Protein Domain Annotations

Link: https://www.ebi.ac.uk/interpro/entry/IPR000315
Set type: protein domain
Association: protein-protein domain associations by sequence similarity to domain signatures
Measurement: association by computational motif search

Genes (76):
- TRIM48 (tripartite motif containing 48)
- TRIM4 (tripartite motif containing 4)
- TRIM50 (tripartite motif containing 50)
- TRIM67 (tripartite motif containing 67)
- BSPRY (B-box and SPRY domain containing)
- TRIM72 (tripartite motif containing 72)
- TRIM60 (tripartite motif containing 60)
- TRIM27 (tripartite motif containing 27)
- TRIM13 (tripartite motif containing 13)
- TRIM24 (tripartite motif containing 24)
- TRIM17 (tripartite motif containing 17)
- TRIM49 (tripartite motif containing 49)
- TRIM32 (tripartite motif containing 32)
- TRIM34 (tripartite motif containing 34)
- TRIM58 (tripartite motif containing 58)
- TRIM77 (tripartite motif containing 77)
- TRIM49C (tripartite motif containing 49C)
- TRIM62 (tripartite motif containing 62)
- TRIM69 (tripartite motif containing 69)
- TRIM64 (tripartite motif containing 64)
- TRIM64B (tripartite motif containing 64B)
- TRIM43B (tripartite motif containing 43B)
- TRIM38 (tripartite motif containing 38)
- TRIM59 (tripartite motif containing 59)
- TRIM9 (tripartite motif containing 9)
- TRIM44 (TRIM family member 44)
- TRIM61 (tripartite motif containing 61)
- ZBBX (zinc finger B-box domain containing)
- TRIM39 (tripartite motif containing 39)
- TRIM31 (tripartite motif containing 31)
- TRIM22 (tripartite motif containing 22)
- TRIM66 (tripartite motif containing 66)
- TRIM23 (tripartite motif containing 23)
- TRIM71 (tripartite motif containing 71)
- MID2 (midline 2)
- TRIM46 (tripartite motif containing 46)
- TRIM26 (tripartite motif containing 26)
- TRIM14 (tripartite motif containing 14)
- TRIM10 (tripartite motif containing 10)
- TRIM16 (tripartite motif containing 16)
- TRIM15 (tripartite motif containing 15)
- TRIM29 (tripartite motif containing 29)
- TRIM28 (tripartite motif containing 28)
- TRIM74 (tripartite motif containing 74)
- TRIM11 (tripartite motif containing 11)
- TRIM45 (tripartite motif containing 45)
- TRIM43 (tripartite motif containing 43)
- TRIM33 (tripartite motif containing 33)
- TRIM73 (tripartite motif containing 73)
- TRIM41 (tripartite motif containing 41)
- TRIM65 (tripartite motif containing 65)
- TRIM2 (tripartite motif containing 2)
- TRIM68 (tripartite motif containing 68)
- TRIM52 (tripartite motif containing 52)
- TRIM3 (tripartite motif containing 3)
- TRIM51 (tripartite motif-containing 51)
- LOC101930235
- TRIM54 (tripartite motif containing 54)
- TRIM40 (tripartite motif containing 40)
- TRIM7 (tripartite motif containing 7)
- TRIM5 (tripartite motif containing 5)
- TRIM37 (tripartite motif containing 37)
- TRIM47 (tripartite motif containing 47)
- PML (PML nuclear body scaffold)
- TRIM63 (tripartite motif containing 63)
- TRIM56 (tripartite motif containing 56)
- TRIM36 (tripartite motif containing 36)
- TRIM21 (tripartite motif containing 21)
- TRIM6 (tripartite motif containing 6)
- TRIM49B (tripartite motif containing 49B)
- MID1 (midline 1)
- TRIM55 (tripartite motif containing 55)
- RNF207 (ring finger protein 207)
- TRIM35 (tripartite motif containing 35)
- TRIM42 (tripartite motif containing 42)
- MEFV (MEFV innate immunity regulator, pyrin)
